Organism: Xenopus laevis
Source: Gene Ontology annotations
Aspect: molecular function
Evidence codes: ISS sequence or structural similarity

Genes annotated directly (2):
- grb2.L: enables, ISS
- grb2.S: enables, ISS

GO term: epidermal growth factor receptor binding
Binding to an epidermal growth factor receptor.
Identifier: GO:0005154
Synonyms: EGF receptor binding; EGFR binding; TGF-alpha receptor binding; TGFalpha receptor binding; transforming growth factor alpha receptor binding
Parent terms: is a growth factor receptor binding
